Organism: Mus musculus
Source: CellMarker 2.0
Tissue: Lung
Condition: normal

Marker genes (6):
- Calca (calcitonin/calcitonin-related polypeptide, alpha): experiment (PMID 25533958)
- Cep19 (centrosomal protein 19): experiment (PMID 33531375)
- Pcsk1 (proprotein convertase subtilisin/kexin type 1): experiment (PMID 33531375)
- Resp18 (regulated endocrine-specific protein 18): experiment (PMID 33531375)
- Rtn2 (reticulon 2 (Z-band associated protein)): experiment (PMID 33531375)
- Uchl1 (ubiquitin carboxy-terminal hydrolase L1): experiment (PMID 33531375)

Cell type: Neuroendocrine cell, Lung
Cell Ontology: CL:0000165
Papers: Lineage-negative progenitors mobilize to regenerate lung epithelium after major injury. Nature 2014 (PMID 25533958) | Fragmentation of Small-Cell Lung Cancer Regulatory States in Heterotypic Microenvironments. Cancer research 2021 (PMID 33531375)
